PDZD2
Homo sapiens, miEAA, NPInter mature

microRNAs (44):
hsa-miR-101-3p, hsa-miR-127-3p, hsa-miR-1272, hsa-miR-1295a, hsa-miR-135a-5p, hsa-miR-135b-3p, hsa-miR-138-2-3p, hsa-miR-199a-3p, hsa-miR-21-3p, hsa-miR-2115-3p, hsa-miR-26a-1-3p, hsa-miR-26a-2-3p, hsa-miR-302a-3p, hsa-miR-302b-3p, hsa-miR-302c-3p, hsa-miR-302d-3p, hsa-miR-302e, hsa-miR-30e-3p, hsa-miR-3183, hsa-miR-361-3p, hsa-miR-372-3p, hsa-miR-373-3p, hsa-miR-374a-3p, hsa-miR-378a-3p, hsa-miR-378b,
hsa-miR-378c, hsa-miR-422a, hsa-miR-452-3p, hsa-miR-509-3p, hsa-miR-519a-3p, hsa-miR-519b-3p, hsa-miR-520a-3p, hsa-miR-520b-3p, hsa-miR-520c-3p, hsa-miR-520d-3p, hsa-miR-520e-3p, hsa-miR-520f-3p, hsa-miR-520g-3p, hsa-miR-520h, hsa-miR-539-5p, hsa-miR-590-3p, hsa-miR-642a-5p, hsa-miR-655-3p, hsa-miR-766-3p
